Transcription factor: GSC2 (goosecoid homeobox 2)
Species: Homo sapiens
Database: ChEA3 tissue library, cervix
Content: genes co-expressed with the factor in samples of this tissue

Co-expressed genes (300):
RP11-738O11.9, OR5T1, NF1P4, CENPVL3, OR3D1P, KRTAP4-5, RP11-402P6.5, LPCAT2BP, SERBP1P2, CTC-447K7.1, UBTFL5, RP11-183E9.2, TSEN15P1, RP11-403B2.3, NECAP1P1, RBPMS2P1, CHCHD3P2, RP11-158C21.2, RP11-616L12.4, SRP68P1, HYAL6P, RP11-412B14.2, RP11-119H12.3, CST5, RP3-359N14.1,
AC109638.1, RP11-312J18.7, RP11-76E16.2, Z95704.3, TAS2R62P, RP11-438E8.2, PHB1P16, RP11-154D3.1, RP11-444C12.1, RPL7P22, ABC13-48559800H2.2, EEF1DP6, RP11-716A19.3, BLOC1S2P1, RP11-434J24.2, OSBPL9P4, NMD3P2, ZDHHC20P4, SLC16A1P1, TUBB7P, WWP1P1, IGBP1P5, RP11-813P10.2, H2AZP5, CHTF8P1,
CTB-60B18.23, HM190170.1, MESTP3, WFDC10A, RP11-561N12.6, RP1-232L24.2, SPANXN5, COX6CP3, OTX2, FAM231B, KPRP, POU4F2, RP11-573G6.2, RP4-771M4.2, HMGB1P12, RP11-307I14.2, AP000322.53, CH507-396I9.3, SLC25A36P1, ATP5PFP1, LY6G6E, ENTR1P1, RP11-533F5.2, RSL24D1P3, RP11-746P2.3,
RPL7L1P11, FKBP1AP3, RP11-747H12.1, RP11-131O15.2, CEACAMP9, AKR1C6P, RP11-510I6.3, COX6A2, CSH2, RP11-302K17.3, RP11-250H24.6, RP11-534I8.1, CNN2P6, KRTAP4-8, AC021021.1, RP11-443I9.1, RPS26P54, ICE2P2, RP11-267N12.2, CTD-2299E8.1, AC002069.5, DUX4L51, OSTCP4, RP11-561N12.5, AMY2A,
RPL7P54, RPL7P5, DDX18P6, SERPINA4, MAPK6P4, AC013268.4, CTD-2014B16.1, RP11-747H12.5, PRELID3BP1, CEP57L1P1, AC006509.4, AC005740.3, RP4-673D20.6, CENPVL1, RP11-141O19.1, SETP16, CATSPER4, CRABP1, AF146191.1, ETV3L, FDPSP1, GAPDHP47, GSTM3P1, RPS26P55, ALG1L10P,
RPL7P61, RP1-209B5.2, PCNPP5, EIF4BP1, MIX23P1, RP11-429H5.1, RPLP0P11, RP11-804H8.5, RPL34P33, ZFYVE9P1, FTLP17, BTF3P13, RPS24P7, CDK2AP2P1, RP3-461F17.2, AC116050.1, TXNP5, RPS20P1, ZNF519P3, RP11-139G7.1, FCF1P8, DUX4L34, RBM17P1, SRP72P1, RP11-609L3.2,
CGB1, AC114755.4, MROH2B, TXNP2, SERPINA9, NXNP1, CH17-140K24.8, BNIP3P16, IPMKP1, RP11-6K23.1, BDH2P1, GEMIN2P2, RP11-467L19.11, KRT19P2, XXBAC-B476C20.10, NBPF13P, HMGB3P3, RP11-331F4.1, HAUS1P2, AC104297.1, GOLGA8EP, RPL37P4, LL0XNC01-116E7.5, RP13-228J13.9, PSMC1P2,
PGAM1P12, RPL23AP29, KCNB2, RP11-115D7.3, POU4F1, AC093106.6, RP11-97C18.1, MTND2P9, RPSAP24, RP11-53I6.1, CTD-2325K12.1, RP11-941H19.2, ANKRD26P4, RP11-545E8.1, ANP32BP2, RP6-159A1.2, AC078899.3, CFL1P4, RARRES2P4, GPS2P2, MTCO1P28, NKX2-4, RP11-88I21.1, MYL2, CTD-2272G21.2,
RP11-351N4.4, CA5AP1, FAM90A3, FAM90A4P, RP11-265D20.1, RP11-345I18.6, KRTAP10-6, RP4-791C19.1, PDCL3P3, OR2T8, DNAJA1P4, RP11-972L6.2, BUB3P1, CTA-714B7.4, ANKRD30BP1, RPSAP28, RP11-478B9.3, RPL7L1P7, RP11-478C6.5, SUMO2P3, PRM1, RPSAP5, RP11-403B2.10, MTCYBP21, RP11-432M8.1,
CDKL4, RP11-697E2.12, AC007919.18, AC012671.2, HTR1B, AC114776.1, LYPLA1P3, PRSS50, SPATA31E2P, ZNF322P1, RPL5P28, ODAD2P1, SERPINB2, RP1-305B16.3, UMOD, IGBP1P4, RP11-474C8.5, IGLL4P, HSPD1P3, CTC-512J12.6, BRD7P5, PCDHGC4, KRT27, CTD-2224J9.8, FST,
RP11-25P11.2, MYLKP1, DHX9P1, KB-1247B1.1, ARRDC4, MRPS16P2, CLEC4G, NETO1, HSPA8P20, RPS10P27, AC079807.1, AC108039.3, RP13-824C8.2, HNRNPA3P1, SORCS3, RPL31P3, PCDHA11, RP11-1070B7.2, SPRR4, DUXAP1, RP11-760D2.10, HMGN2P4, CTC-232H10.1, RP3-323B6.1, MAPRE1P1,
CSN1S1, MTCO3P43, XRCC6P1, SEPHS1P1, RP11-388B24.4, BTF3P11, PSMC1P9, CTB-85P21.1, MED15P7, PSPC1P2, MAGEB16, TXNDC8, GAPDHP46, DEFB4B, RPL23AP85, OR8G2P, RP11-60C6.6, TRAV1-1, HAS2, RP11-377D9.1, RP11-223J6.1, VPS25P1, CLUHP11, ISM2, RP11-162A23.5
